synaptic neuropil
Drosophila melanogaster, Alliance of Genome Resources curated wild-type expression

The part of the neuropil consisting largely of synapsing neuron projections.

Identifier: FBbt:00040005
Parent terms: is a material anatomical entity; part of neuropil
Child terms with annotated genes: synaptic neuropil subdomain (254); synaptic neuropil subdomain (254); synaptic neuropil domain (587); synaptic neuropil domain (587); synaptic neuropil block (429); synaptic neuropil block (429); mushroom body neuropil subdivision (126)
Further genes annotated only to more specific terms: 675

Genes expressed here (5):
- RapGAP1 (Rap GTPase activating protein 1): (third instar larval stage, in situ reporter) PMID:19602393; (third instar larval stage, immunohistochemistry) PMID:19602393
- Abi (Abelson interacting protein): (third instar larval stage, immunohistochemistry) PMID:19675132
- Tob (Transducer of ERBB2): (adult stage, immunohistochemistry) PMID:24523662
- Drep2 (DNA fragmentation factor-related protein 2): (adult stage, immunohistochemistry) PMID:25392983; (larval stage, immunohistochemistry) PMID:25392983
- Cadps (Calcium-dependent secretion activator): (embryonic stage 17, immunohistochemistry) PMID:11516399; (third instar larval stage, immunohistochemistry) PMID:11516399; 7 more
